Organism: Homo sapiens
Source: DisGeNET, all sources
Class: Disease or Syndrome

Score 0.1 to 0.3 (1):
HLA-DRB1

Score below 0.1, mostly text-mined (29):
RBM45 HLA-A PRTN3 TNF PTPN22 ATM CFB MS4A1 CCR5 CRYGD CTLA4 FCGRT GSTT1 HLA-DQA1 HLA-DQB1 HMOX1 INSRR PTX3 VIM TNFSF11 CREG1 TELO2 TNFSF13B GP6 KRT20
AGBL2 FCRL3 GGT6 MICA

Disease: Seropositive rheumatoid arthritis
UMLS: C0409651
